Organism: Mus musculus
Source: Enrichr library MGI Mammalian Phenotype Level 4 2024
Set type: genes associated with a phenotype
Resource: http://www.informatics.jax.org/

Genes (52):
Dap3 Mesp1 Rps6ka6 Flrt3 Alg13 Polg2 Sox17 Rnf111 Ptk2 Tjp1 Dlg3 Pdgfra Dhx30 Sufu Hus1 Pagr1a Wasl Numb Ift57 Slc34a2 Psmd4 Prkar1a Supt20 Dnaaf2 Rbl2
Pten Crb2 Cubn Usp9x Poglut1 Slc31a1 Srd5a3 Fn1 Dync2li1 Furin Enpp2 Ppp1r35 Arpc5 Ankrd11 Zfat Hgs Ptpn12 Foxf1 Dnmt1 Stk11 Smad5 Rttn Kdm6a Nr6a1 Txnrd1
Ptpn11 Cep20

Gene list: Failure Of Initiation Of Embryo Turning MP:0004180
